STAT4 (signal transducer and activator of transcription 4)
Homo sapiens, ChEA3 tissue library, lung

Content: genes co-expressed with the factor in samples of this tissue

Co-expressed genes (300):
ZAP70, PTPN22, ITGA4, PSTPIP1, PTPRC, LCK, GPR171, PYHIN1, SH2D1A, KLRK1, TBC1D10C, RASAL3, SKAP1, CLEC2D, CD69, TRAF3IP3, CD2, CORO1A, SEPTIN1, CD8A, PTPRCAP, GZMM, TRBC2, KLRC4-KLRK1, PARP8,
SCML4, CD8B, CD96, CD3E, STK17B, TRBC1, TRAC, SAMD3, CYFIP2, ARHGAP9, RAC2, GPR174, GZMH, AC013264.1, APOBEC3G, CCL4, IKZF1, CXCR4, BCL11B, CD48, GIMAP1-GIMAP5, RP11-75L1.2, SASH3, ACAP1, FCMR,
DEF6, AOAH, MAP4K1, ITGB7, PTPN7, IFITM1, NKG7, SIT1, CAMK4, GNG2, SP140, GIMAP7, PVRIG, TRAT1, LIME1, PRKCQ, APBB1IP, ARHGAP15, HCST, KLRG1, SH2D2A, CD3D, EMB, ITK, GIMAP4,
DENND2D, CD3G, PPP2R5C, IKZF3, TRGC2, TNFSF8, APOBEC3H, ADGRG5, SELPLG, LEPROTL1, KLRC4, ANKRD44, THEMIS, ZNF831, FCRL6, SLA, SLAMF7, CBLB, UBASH3A, ARRDC5, ARAP2, PTPN4, LIMD2, GAB3, TOMM20P2,
CXCR6, RHOH, DENND1C, HERPUD2, NLRC3, ARHGAP25, INPP5D, TIGIT, P2RY10, CD247, ABI3, FASLG, EVI2A, GZMK, IL16, RCSD1, IPCEF1, GVINP1, GZMA, STK4, IL10RA, SNX20, JAKMIP1, ITGAL, ABCD2,
LSP1, ICAM3, CXCR3, MATK, CD5, ARHGAP45, FGD3, TMC8, GIMAP1, PIK3IP1, JAK3, IL32, PATL2, LY9, PRF1, OXNAD1, ARHGAP30, PDCD1, CCR5, CD53, RASSF1, IL2RB, EOMES, GZMB, RESF1,
LTB, IL2RG, FYN, PRKCH, RGS14, RASA2, HCLS1, ICOS, KLF12, SOCS1, P2RY8, ARHGEF3, PTGDR, IL27RA, ZFYVE28, SARAF, CTSW, RASGRP1, CD37, TAGAP, PRKACB, RP4-583P15.14, FCRL3, LCP1, ARPC2,
NHERF1, CEP85L, CD27, TMEM229B, AGAP2, NFATC2, IGHV1OR15-1, RP11-294C11.4, NLRC5, PTGER2, CDC14A, RGS1, CD200R1, TRBV7-9, APOBEC3C, GPR65, TRAV17, C16orf54, TBX21, GPR68, S1PR4, AL078584.1, IL21R, CRTAM, IL7R,
CST7, MBP, BTG1, CDC42SE2, WNT1, ITM2A, GIMAP2, SNAI3, RNF166, GBP5, TRAV12-2, RP4-742C19.12, TRGC1, MYO1G, RP11-705C15.2, ADGRE5, RP11-693N9.2, RASSF5, RP11-217O12.1, TOX, PRDM1, PSMB10, CD244, NELL2, FTH1P22,
GIMAP5, CD84, RORA, CRLF3, TRBV20-1, ZNF683, SLAMF6, IFNG, CASP8, ZNF800, MCUB, TRAV9-2, NCR3, RP11-23J18.1, LPXN, SP4, RP11-1094M14.8, TRGV2, TAP1, TAPBP, LAX1, ARHGDIB, BTN3A1, PDCD4, PTGER4,
PLEKHF1, MCOLN2, TRGV10, TRBV6-1, TSC22D3, SLAMF1, RAPGEF6, CD52, STK10, CALHM2, TTC24, RNF125, KLRC1, HNRNPA1P34, PIM1, SIRPG, CYTH4, RBL2, ITGAE, ARHGEF6, SLFN12L, ID2, LAG3, FAS, TRAV19,
CTC-432M15.3, DUSP2, RP11-16E23.4, PPM1M, KLRD1, DOCK10, EVI2B, GNGT2, CYP4F22, KMT2E, ARID5A, PDE4B, ITGB2, MOB3A, PPP2R2B, TRAV14DV4, TANK, TRAV26-1, AKNA, TRAV21, CYTIP, FYB1, KLHL28, APOBEC3D, TRGV7
